regulation of fever generation
Macaca mulatta, Gene Ontology annotations

Any process that modulates the rate or extent of fever generation.

Identifier: GO:0031620
Synonyms: regulation of pyrexia
Parent terms: is a regulation of acute inflammatory response; is a regulation of heat generation
Regulates: regulates fever generation
Child terms with annotated genes: positive regulation of fever generation (4)
Aspect: biological process
Evidence codes: IEA electronic annotation

Genes annotated directly (1):
- PTGES (prostaglandin E synthase): involved in, IEA

Further genes annotated to more specific terms (4):
- PTGS2 (prostaglandin-endoperoxide synthase 2)
- TNF (tumor necrosis factor)
- TNFRSF11A (TNF receptor superfamily member 11a)
- TNFSF11 (TNF superfamily member 11)
